# Trps1

Organism: Mus musculus
Source: miEAA, miRTarBase mature

microRNAs (9):
- mmu-let-7b-5p
- mmu-miR-3071-5p
- mmu-miR-3087-3p
- mmu-miR-324-3p
- mmu-miR-344d-3p
- mmu-miR-344e-3p
- mmu-miR-410-3p
- mmu-miR-511-5p
- mmu-miR-532-5p
